Gene set: GOBP_NEUROMUSCULAR_SYNAPTIC_TRANSMISSION
Species: Mus musculus
Database: MSigDB 2026.2.Mm, GO biological process
Description: neuromuscular synaptic transmission
Exact source: GO:0007274

Members (34):
Adarb1, Cacna1a, Cd24a, Chat, Chrm1, Chrna1, Chrna2, Chrna3, Chrna4, Chrna5, Chrna6, Chrna7, Chrnb1, Chrnb2, Chrnb3, Chrnb4, Egr3, Etv5, Fchsd1, Fchsd2, Kif1b, Large1, Mylk2, Nlgn1, Nrxn1,
Ntf3, P2rx2, P2rx3, Rab3a, Rapsn, Slc5a7, Stac3, Stxbp1, Vps54
